Organism: Homo sapiens
Source: miEAA, NPInter mature

microRNAs (3):
hsa-miR-1266-5p hsa-miR-1909-3p hsa-miR-505-3p

microRNA set: GPR56
